dol-P-Man:Man(7)GlcNAc(2)-PP-Dol alpha-1,6-mannosyltransferase activity
Arabidopsis thaliana, Gene Ontology annotations

Catalysis of the reaction: an alpha-D-Man-(1->2)-alpha-D-Man-(1->2)-alpha-D-Man-(1->3)-[alpha-D-Man-(1->2)-alpha-D-Man-(1->3)-alpha-D-Man-(1->6)]-beta-D-Man-(1->4)-beta-D-GlcNAc-(1->4)-alpha-D-GlcNAc-diphospho-di-trans,poly-cis-dolichol + a di-trans,poly-cis-dolichyl beta-D-mannosyl phosphate = an alpha-D-Man-(1->2)-alpha-D-Man-(1->2)-alpha-D-Man-(1->3)-[alpha-D-Man-(1->2)-alpha-D-Man-(1->3)-[alpha-D-Man-(1->6)]-alpha-D-Man-(1->6)]-beta-D-Man-(1->4)-beta-D-GlcNAc-(1->4)-alpha-D-GlcNAc-diphospho-di-trans,poly-cis-dolichol + a di-trans,poly-cis-dolichyl phosphate + H+.

Identifier: GO:0052917
Synonyms: dolichyl-P-mannose:Man(7)GlcNAc(2)-PP-dolichyl mannosyltransferase activity; dolichyl-pyrophosphate Man7GlcNAc2 alpha-1,6-mannosyltransferase activity
Parent terms: is a alpha-1,6-mannosyltransferase activity; is a GlcNAc(2)-PP-Dol mannosyltransferase activity
Aspect: molecular function
Evidence codes: EXP inferred from experiment; IEA electronic annotation

Genes annotated directly (1):
- ALG12 (homolog of asparagine-linked glycosylation 12): enables, EXP PMID:20023196; IEA
